GO term: methyl-CpG binding
Species: Bos taurus
Database: Gene Ontology annotations
Description: Binding to a methylated cytosine/guanine dinucleotide.
Identifier: GO:0008327
Parent terms: is a nucleotide binding; is a sequence-specific DNA binding
Aspect: molecular function
Evidence codes: IBA biological aspect of ancestor; IEA electronic annotation; ISS sequence or structural similarity

Genes annotated directly (5):
- CHTOP (chromatin target of PRMT1): enables, ISS; IBA
- CXXC4 (CXXC finger protein 4): enables, IBA
- CXXC5 (CXXC finger protein 5): enables, ISS; IBA; IEA
- PRMT5 (protein arginine methyltransferase 5): enables, IEA; ISS
- WDR77 (WD repeat domain 77): enables, IEA; ISS

Genes annotated directly: enables, IEA (11):
CDX2, HOXB13, LRWD1, MBD2, MBD3, TET1, TET3, ZBTB21, ZBTB33, ZBTB38, ZBTB4
